Gene set: early endosome to Golgi transport
Species: Homo sapiens
Database: Harmonizome dataset GO Biological Process Annotations 2025
Description: The directed movement of substances from early endosomes to the Golgi. (Gene Ontology, GO_0034498)
Link: http://amigo.geneontology.org/amigo/term/GO:0034498
Set type: biological process
Association: gene-biological process associations from curated gene annotations
Measurement: association by literature curation

Genes (17):
- ARL8B (ARF like GTPase 8B)
- BLTP3B (bridge-like lipid transfer protein family member 3B)
- EHD3 (EH domain containing 3)
- LMAN1 (lectin, mannose binding 1)
- RAB14 (RAB14, member RAS oncogene family)
- RAB4B (RAB4B, member RAS oncogene family)
- RAB6A (RAB6A, member RAS oncogene family)
- RBSN (rabenosyn, RAB effector)
- RUFY1 (RUN and FYVE domain containing 1)
- SNX1 (sorting nexin 1)
- SNX2 (sorting nexin 2)
- SNX8 (sorting nexin 8)
- STX10 (syntaxin 10)
- STX5 (syntaxin 5)
- SURF4 (surfeit 4)
- TMED9 (transmembrane p24 trafficking protein 9)
- TRAPPC10 (trafficking protein particle complex subunit 10)
